Organism: Mus musculus (genes given as human orthologs)
Source: Harmonizome dataset MPO Gene-Phenotype Associations
Set type: phenotype
Association: gene-phenotype associations from phenotyping studies of knockout mice
Measurement: association by various assays depending on phenotype

Genes (23):
- TCF21 (transcription factor 21)
- NR0B1 (nuclear receptor subfamily 0 group B member 1)
- SGPL1 (sphingosine-1-phosphate lyase 1)
- DMRTC2 (DMRT like family C2)
- SMAD1 (SMAD family member 1)
- KISS1 (KiSS-1 metastasis suppressor)
- DMRT1 (doublesex and mab-3 related transcription factor 1)
- SLC14A1 (solute carrier family 14 member 1 (Kidd blood group))
- SIRT1 (sirtuin 1)
- LRP2 (LDL receptor related protein 2)
- CDKN1C (cyclin dependent kinase inhibitor 1C)
- GADD45G (growth arrest and DNA damage inducible gamma)
- KIF18A (kinesin family member 18A)
- ATM (ATM serine/threonine kinase)
- PLEKHA1 (pleckstrin homology domain containing A1)
- DHH (desert hedgehog signaling molecule)
- MAP3K4 (mitogen-activated protein kinase kinase kinase 4)
- NR5A1 (nuclear receptor subfamily 5 group A member 1)
- FGF9 (fibroblast growth factor 9)
- CLCN2 (chloride voltage-gated channel 2)
- FSHR (follicle stimulating hormone receptor)
- ACVR2A (activin A receptor type 2A)
- AKAP9 (A-kinase anchoring protein 9)

Gene list: abnormal testis development
abnormal morphogenesis of the male reproductive gland containing the germ cells (Mammalian Phenotype Ontology, MP_0003830)
Link: http://www.informatics.jax.org/searches/Phat.cgi?id=MP:0003830
